Organism: Canis lupus familiaris
Source: Gene Ontology annotations
Aspect: biological process
Evidence codes: IEA electronic annotation

Genes annotated directly (2):
- CRB3 (crumbs cell polarity complex component 3): involved in, IEA
- FLOT1 (flotillin 1): involved in, IEA

Further genes annotated to more specific terms (43):
- CLSTN3 (calsyntenin 3)
- GRID2 (glutamate ionotropic receptor delta type subunit 2)
- VEGFA (vascular endothelial growth factor A)
- SRPX2 (sushi repeat containing protein X-linked 2)
- SLITRK6 (SLIT and NTRK like family member 6)
- SLITRK2 (SLIT and NTRK like family member 2)
- CLSTN2 (calsyntenin 2)
- NPHP4 (nephrocystin 4)
- LOC479600 (beta-catenin-interacting protein 1)
- EPHA2 (EPH receptor A2)
- GHRL (ghrelin and obestatin prepropeptide)
- MYOC (myocilin)
- COL16A1 (collagen type XVI alpha 1 chain)
- CAV1 (caveolin 1)
- SEMA4A (semaphorin 4A)
- GDF2 (growth differentiation factor 2)
- ABL1 (ABL proto-oncogene 1, non-receptor tyrosine kinase)
- TBX5 (T-box transcription factor 5)
- IRX3 (iroquois homeobox 3)
- FERMT2 (FERM domain containing kindlin 2)
- EPHB1 (EPH receptor B1)
- LRTM2 (leucine rich repeats and transmembrane domains 2)
- IL1RAP (interleukin 1 receptor accessory protein)
- BDNF (brain derived neurotrophic factor)
- SYNDIG1 (synapse differentiation inducing 1)
- DSG3 (desmoglein 3)
- CLDN5 (claudin 5)
- CNTNAP2 (contactin associated protein 2)
- CUX2 (cut like homeobox 2)
- TSC1 (TSC complex subunit 1)
- EPHB2 (EPH receptor B2)
- SLITRK4 (SLIT and NTRK like family member 4)
- AGT (angiotensinogen)
- SLITRK3 (SLIT and NTRK like family member 3)
- RAC1 (Rac family small GTPase 1)
- SLITRK5 (SLIT and NTRK like family member 5)
- ACE2 (angiotensin converting enzyme 2)
- PTPRJ (protein tyrosine phosphatase receptor type J)
- LRRC4B (leucine rich repeat containing 4B)
- SLITRK1 (SLIT and NTRK like family member 1)
- VSTM5 (V-set and transmembrane domain containing 5)
- THY1 (Thy-1 cell surface antigen)
- EPHB3 (EPH receptor B3)

GO term: positive regulation of cell junction assembly
Any process that activates or increases the frequency, rate or extent of cell junction assembly.
Identifier: GO:1901890
Synonyms: up regulation of cell junction assembly; up-regulation of cell junction assembly; upregulation of cell junction assembly
Parent terms: is a positive regulation of cellular component biogenesis; is a positive regulation of cellular component organization; is a regulation of cell junction assembly
Regulates: positively regulates cell junction assembly
Child terms with annotated genes: positive regulation of focal adhesion assembly (8); positive regulation of synapse assembly (23); positive regulation of bicellular tight junction assembly (6); positive regulation of gap junction assembly (6)
